# mutilating palmoplantar keratoderma with periorificial keratotic plaques

Organism: Xenopus tropicalis
Source: Alliance of Genome Resources disease annotations
Evidence codes: IEA electronic annotation

A keratosis characterized by a bilateral mutilating palmoplantar keratoderma and periorificial keratotic plaques with severe pruritus of lesions.

Associated genes (1):
- perp (PERP, TP53 apoptosis effector): implicated via orthology, IEA based on PERP (Hsa)

Further genes annotated to more specific terms (2):
- mbtps2 (membrane bound transcription factor peptidase, site 2)
- trpv3 (transient receptor potential cation channel, subfamily V, member 3)

Identifier: DOID:0112011
Synonyms: mutilating palmoplantar hyperkeratosis with periorificial keratotic plaques; OLMS; Olmsted syndrome; palmoplantar and periorificial keratoderma
Parent terms: is a palmoplantar keratosis
Child terms with annotated genes: X-linked mutilating palmoplantar keratoderma with periorificial keratotic plaques (1); autosomal dominant mutilating palmoplantar keratoderma with periorificial keratotic plaques (1)
